# UAGAGGA

Organism: Rattus norvegicus
Source: miEAA, miRBase Seed family mature

microRNAs (1):
- rno-miR-877
